microRNA set: positive regulation of monocyte chemotaxis (GO:0090026)
Species: Rattus norvegicus
Database: miEAA, GO Annotations indirect mature

microRNAs (4):
rno-miR-195-5p, rno-miR-190a-5p, rno-miR-141-3p, rno-miR-27b-3p
